Organism: Macaca mulatta
Source: Gene Ontology annotations
Aspect: biological process
Evidence codes: IEA electronic annotation

Genes annotated directly (2):
- TREM2 (triggering receptor expressed on myeloid cells 2): involved in, IEA
- STAP1 (signal transducing adaptor family member 1): involved in, IEA

GO term: negative regulation of macrophage colony-stimulating factor signaling pathway
Any process that stops, prevents or reduces the frequency, rate or extent of macrophage colony-stimulating factor signaling pathway.
Identifier: GO:1902227
Synonyms: down regulation of M-CSF signaling pathway; down regulation of macrophage colony-stimulating factor signaling pathway; down regulation of macrophage colony-stimulating factor signalling pathway; down-regulation of M-CSF signaling pathway; down-regulation of macrophage colony-stimulating factor signaling pathway; down-regulation of macrophage colony-stimulating factor signalling pathway
Parent terms: is a negative regulation of cytokine-mediated signaling pathway; is a regulation of macrophage colony-stimulating factor signaling pathway
Regulates: negatively regulates macrophage colony-stimulating factor signaling pathway
